# ANHX (anomalous homeobox)

Organism: Homo sapiens
Source: ChEA3 tissue library, lung
Content: genes co-expressed with the factor in samples of this tissue

Co-expressed genes (300):
OR4C14P, SPPL2C, RP11-775A1.2, OR6B2, MTND4P34, OR2M5, C7orf33, USP17L18, RP11-335L23.2, PRSS58, RP3-492P14.2, OR4A46P, OR5B17, OR4C9P, RP11-659P15.2, CH507-236L23.4, BSNDP4, RP4-614C10.3, RP11-810K23.10, VN1R70P, SPMIP7, RP4-555N2.4, AC007115.3, CTD-2564P9.3, AC012075.1,
OR52E6, OR5L2, CTC-235G5.2, RP11-521C20.1, RP11-603B13.1, FAM90A6P, RP13-977E11.1, AC079776.6, RP11-983G14.2, AC063976.1, AP001425.14, AC006022.4, EXTL2P1, RP11-983G14.5, IGHEP1, MRGPRX4, OR4A18P, CSHL1, RP11-589F4.2, FGF3, ACTRT1, EEF1DP8, MTND2P11, AC073135.2, RP11-60C6.3,
RP11-127H13.1, RAB42P1, RP11-61D1.3, SETP15, CRYAA, FAF2P1, SAPCD2P4, AC062016.3, ST13P14, RP11-296C13.1, OR4A43P, OR11H6, TACC1P1, MMP26, SCGB1D1, RP11-382F24.1, RP11-278L15.3, MTCYBP29, ZNF285CP, CCNB2P1, KRTAP4-6, RP11-59E19.3, KRTAP12-2, ANKRD26P2, CLDN17,
RP11-449H3.1, OR9L1P, CCDC166, RP11-68L18.2, OR11H4, TUBA3GP, SLITRK2, BTN1A1, RP11-158N24.1, ICE2P2, LL0XNC01-221F2.2, RP11-314A15.2, RAC1P8, OR2M4, NMNAT1P2, VN1R96P, GPRASP3P1, MTND5P23, RP1-272E8.2, OR10A2, TRIM43CP, OR9A1P, RP11-368M16.10, FAM47C, CEACAM18,
AC018634.9, UGT2B26P, OR1G1, RP11-536C10.20, UBTFL5, SSU72L2, CTC-344H19.6, RP3-347M6.2, PTCD2P2, SEPHS1P6, RP5-996D20.3, PPP1R26P4, CENPUP1, MYCLP2, IFNWP18, RPSAP32, DUX4L20, DUX4L22, DUX4L23, DUX4L24, RP3-468B3.4, MGAT2P2, OR4V1P, UGT2B25P, RP11-107P7.2,
RP11-119H12.3, TGM7, AC111200.7, POM121L8P, ASNSP6, RP11-282M16.1, OR11K2P, RP13-359K18.1, RP11-638L3.2, RP11-651J20.1, CICP18, RP11-366N18.2, OR8A3P, TRPC7, CTC-209L16.1, TUBBP11, NENFP3, FAM166AP1, MTCYBP15, CYP11B2, AC092646.1, RP11-123G9.1, RP11-463J7.1, AC004837.3, PHB1P17,
PGAM3P, RESP18, OR4A50P, RP11-321E2.8, OR7E121P, OR52M2P, PRM1, RP11-641C17.4, TRIM60P19, CNN2P8, ZNF648, RP11-323K10.1, OR5M8, AF003529.2, RP11-614F17.1, RP11-386I14.2, GHC-602D8.2, RP11-216F5.1, RP11-278L15.4, RP11-646J21.7, HNRNPCP9, OR5AQ1P, CTD-2336H13.1, RP1-37N7.6, SIGLEC28P,
RAET1M, RP11-56P9.11, RP11-399D15.1, OR51B2, TNP2, RP11-769N21.2, Z84721.4, AC092170.1, IGHV3-57, EIF4EBP2P3, FNDC3CP, FAM47B, OR52H1, OR1X5P, CTAGE14P, RP11-172C16.5, OR4G1P, CTD-2350C19.5, MTND5P18, NKX6-3, CDK2AP2P3, RP11-554D14.1, OR10AG1, GCSHP1, AKR7A2P1,
RP11-1360M22.2, LRIT1, OSBPL9P4, TMCO5A, RP11-500M10.1, IFNNP, LARP7P4, RP11-265D19.8, PVALEF, OR51A6P, RP11-774G5.1, CTD-2343P13.1, CER1, OR9G1, AC010153.3, SLC38A8, OR5M9, PMPCAP1, MTND1P31, RP11-529P9.1, HM190170.1, NEK4P3, RP1-300I2.2, YRDCP3, ARHGAP42P3,
RP11-485C11.1, CKAP2P1, FAM90A27P, FTH1P27, RP11-307E17.9, RP11-438N5.4, RP11-810K23.6, AC016907.2, LARP1BP3, RP11-216M21.4, CLDN25, RP11-813N20.2, RP11-613G13.1, REXO1L5P, APOOP4, KCNK4, RP11-392L5.2, OR2Y1, BRD7P5, MTCO1P8, AC003682.17, OR6C74, SNX18P14, RIT2, AC004062.2,
RP11-377H23.1, RP11-432M8.16, DRD5P2, RP11-643A5.1, OR5H5P, RP11-670N15.2, RP11-707M1.9, AGGF1P4, STIP1P3, PDYN, SPEM2, MTCYBP8, SOD2P1, RP11-545A16.3, IL22RA2, RP11-756D7.1, SPATA31D2P, RP11-126O22.4, RP11-329J18.4, OR6X1, OR1S2, SOX30, MTND3P5, RP11-54P19.1, NAP1L4P2,
GLRA2, HMGB1P32, CXADRP1, OR4D7P, EXOGP1, RP11-149F8.3, CTB-49A3.1, OR5D17P, OR6C5P, GOLGA6B, MTHFD2P6, CTB-23I7.1, RP11-232D9.2, RP11-51C14.1, NPIPB8, RPS2P25, FAM90A14, FAM90A5, NEFHP1, SALL4P2, RP11-161N3.3, HNRNPFP1, RP11-267M23.6, RP11-81M19.1, MTND4P9
